negative regulation of telomere maintenance via telomerase
Sus scrofa, Gene Ontology annotations

Any process that stops, prevents, or reduces the frequency, rate or extent of the addition of telomeric repeats by telomerase.

Identifier: GO:0032211
Synonyms: down regulation of telomere maintenance via telomerase activity; down-regulation of telomere maintenance via telomerase activity; downregulation of telomere maintenance via telomerase activity
Parent terms: is a regulation of telomere maintenance via telomerase; is a negative regulation of telomere maintenance via telomere lengthening; is a negative regulation of DNA biosynthetic process
Regulates: negatively regulates telomere maintenance via telomerase
Aspect: biological process
Evidence codes: IBA biological aspect of ancestor; IEA electronic annotation

Genes annotated directly (2):
- ACD (ACD shelterin complex subunit and telomerase recruitment factor): involved in, IBA; IEA
- TEN1 (TEN1 subunit of CST complex): involved in, IBA; IEA

Genes annotated directly: involved in, IEA (12):
- STN1 (STN1 subunit of CST complex)
- CTC1 (CST telomere replication complex component 1)
- NAT10 (N-acetyltransferase 10)
- LOC102165761 (heterogeneous nuclear ribonucleoprotein U)
- TINF2 (TERF1 interacting nuclear factor 2)
- DCP2 (decapping mRNA 2)
- POT1 (protection of telomeres 1)
- TERF2 (telomeric repeat binding factor 2)
- TERF1 (telomeric repeat binding factor 1)
- GNL3L (G protein nucleolar 3 like)
- HNRNPA1 (heterogeneous nuclear ribonucleoprotein A1)
- PIF1 (PIF1 5'-to-3' DNA helicase)
